Organism: Homo sapiens
Source: Enrichr library BioPlex 2017
Set type: proteins that physically interact with the named protein or belong to its complex
Resource: http://bioplex.hms.harvard.edu/

Genes (17):
ASPM, BTRC, LGALS3BP, MZT1, MZT2A, MZT2B, NEDD1, NME7, RICTOR, TMEM186, TUBG1, TUBG2, TUBGCP2, TUBGCP3, TUBGCP4, TUBGCP6, TXNDC12

Gene set: TUBGCP5
